microRNA set: Rhebl1
Species: Mus musculus
Database: miEAA, NPInter mature

microRNAs (16):
mmu-miR-670-3p mmu-miR-30a-3p mmu-miR-465c-3p mmu-miR-30b-3p mmu-miR-30d-5p mmu-miR-323-3p mmu-miR-465b-3p mmu-miR-125a-3p mmu-miR-30c-2-3p mmu-miR-465a-3p mmu-miR-384-3p mmu-miR-466g mmu-miR-299a-3p mmu-miR-351-5p mmu-miR-30e-3p mmu-miR-125b-2-3p
